GO term: positive regulation of mitochondrial outer membrane permeabilization involved in apoptotic signaling pathway
Species: Bos taurus
Database: Gene Ontology annotations
Description: Any process that activates or increases the frequency, rate or extent of mitochondrial outer membrane permeabilization involved in apoptotic signaling pathway.
Identifier: GO:1901030
Synonyms: positive regulation of MOMP; up regulation of mitochondrial outer membrane permeabilization; up regulation of MOMP; up-regulation of mitochondrial outer membrane permeabilization; up-regulation of MOMP; upregulation of mitochondrial outer membrane permeabilization
Parent terms: is a positive regulation of organelle organization; is a positive regulation of mitochondrial membrane permeability; is a positive regulation of transport; is a regulation of mitochondrial outer membrane permeabilization involved in apoptotic signaling pathway
Regulates: positively regulates mitochondrial outer membrane permeabilization
Aspect: biological process
Evidence codes: IEA electronic annotation

Genes annotated directly (2):
- GSK3B (glycogen synthase kinase 3 beta): involved in, IEA
- LRRK2 (leucine rich repeat kinase 2): involved in, IEA
